Transcription factor: NKX2-2 (NK2 homeobox 2)
Species: Homo sapiens
Database: ChEA3 tissue library, heart
Content: genes co-expressed with the factor in samples of this tissue

Co-expressed genes (300):
AC104389.32, RP11-686N4.1, RP11-1396O13.1, AC079781.7, GLYATL1B, RPS20P21, ANKRD20A18P, RP11-235G24.2, HIGD1AP6, RP1-34B20.19, RP11-556G22.1, AL121578.5, RP6-149D17.1, OR7E145P, RARRES2P3, RP1-106C24.1, H2BC16P, OR51M1, MTAPP2, PNKDP1, RP11-91J3.1, RP11-142C4.5, RP11-365D9.1, RPS27P22, RP11-698E18.1,
RP11-268I9.1, PROS2P, NIFKP3, OR51Q1, GLYATL1P4, ATP6V0E1P3, AC111200.7, RP13-383K5.4, GCM2, RP11-1396O13.2, RFX6, RP11-726G23.12, RP11-113A11.3, VN2R10P, RPL32P26, MRPL35P1, NDUFS5P1, AC073091.2, ZFYVE9P1, DNAJA1P6, ARL4AP1, OR51B4, RP11-162A23.5, CAB39P1, EPHA6,
TCP11X2, GLYATL1P2, RP11-1275J23.3, GLYATL1P1, CTAGE14P, COX5BP6, RP11-142C4.4, OR8B1P, RP11-494I9.1, QTRT1P1, OR51B2, RP11-18O15.1, RP1-305G21.1, H2AP, CSN3, ATOH1, MTATP6P29, RP1-154J13.3, HMGB3P30, CLVS2, RP5-1170D6.1, BTF3L4P1, AC012501.3, DSCAM, AC104389.31,
OR13Z2P, AC006427.2, RP11-353J17.3, OR13H1, VAX1, ERVV-2, LSP1P2, CTC-260E6.7, RP11-411B10.8, CTC-260E6.12, RPL26P31, OR5AW1P, RP11-526I8.2, RP11-166N6.3, FAM149B1P1, GPX6, MRGPRX4, NPSR1, OR5H7P, RPS3AP35, BRCC3P1, VN1R104P, AC087499.9, OR4C10P, RANP3,
LEMD1, VN1R34P, OR4A46P, AC008694.3, RETNLB, OR8D1, TTTY25P, GLYATL2, DGKK, RP11-831F12.3, RP11-65E22.2, LAP3P1, PTPN13, RP11-349A22.2, PRAMEF33, RP11-402L1.12, OR2A5, RP11-588L15.1, USP9YP13, RP11-360D2.1, CAPNS1P1, ZNF280A, RP11-735A19.2, OR51J1, CH17-53B9.4,
OR56A1, DDX53, MTCYBP28, RP1-215K18.4, OR5BH1P, RP11-576C12.1, SOFU1, RP11-787P24.4, RP11-753E22.3, RP11-495P10.4, OR10G2, RP11-328J14.2, MRPL22P1, RAC1P7, RP11-185O21.1, RP11-313I2.5, RPL12P29, OR5H6, KRASP1, CYCSP17, OR13G1, TRGV5P, SPINK8, CTB-47B11.1, RP4-710L4.2,
PLPPR1, STXBP5L, NPM1P41, CRCT1, POM121L4P, RPL32P9, AC096775.2, TRBV11-1, KLF8P1, RPL23AP12, RP11-598O12.1, RPL17P22, AC079987.2, OR7E136P, GLYATL1, AC007326.12, OR51K1P, AC018634.9, KATNBL1P3, RP11-624D20.1, NCAPD2P1, OR5AK1P, NIFKP6, ZDHHC4P1, RP1-20N18.10,
RP11-747H12.7, AC131056.6, NR6A1, RP11-331H13.1, BNIP3P22, RP13-52K8.1, BRWD1P2, APOBEC3AP1, ART2P, RP11-71H17.1, CFAP91, SLC22A12, ARSL, RP1-81D8.5, IGHV3-6, OR52P2P, FKBP1AP2, UGT2B24P, AC016694.2, ATP5MGP5, TULP3P1, RP11-370B6.1, RP11-72I2.1, AC171558.3, RP11-420K14.3,
RP11-476B13.2, RP11-215A19.2, OR4C9P, CRIPTOP7, RP11-146D12.6, RP11-327I22.3, TMEM247, KB-1433G4.1, NPM1P43, SNRPCP13, Z95704.3, RP11-588H23.5, UGT2B25P, AC009541.1, MTCO3P24, GABARAPL3, OR7E122P, GSTM5P1, XKRYP6, OR6F1, CTD-2266L18.1, RP11-51L5.3, HMGB1P7, RP11-115M14.1, RP11-96L14.8,
AC092646.1, OR51B3P, RP11-112L18.1, CTC-287O8.1, RP11-305E17.4, CTC-571O20.1, FGF7P2, GPHB5, FAM184A, VDAC1P12, ENPP7P10, RP5-901A4.4, RP11-459D20.1, RP11-330M2.3, HNRNPDLP2, RP11-91K8.4, OR7E106P, FXYD4, RP3-406A7.5, AC073135.4, OR10J7P, BNIP3P3, OR7H2P, HNRNPA1P45, RP1-172H20.4,
GAPDHP56, RP11-520B13.8, COX6CP3, RP11-112J1.3, VN1R5, RP11-846F4.10, NMNAT1P3, CYCSP23, RP11-5A11.2, RP11-379B18.1, RP4-700A9.1, RP3-344J20.1, RP11-465I4.3, CAPN13, RPL23AP36, OR2D2, SEMA3E, FKBP1AP3, FCF1P4, BIN2P1, OR10A4, HNF1B, RP11-472G23.3, TOX3, PABPC1P8,
CUBNP3, CYP4F23P, RP11-744D14.1, ENPP7P8, OR1D3P, SNAPC5P1, RP11-97O12.3, OR11Q1P, RPL36P18, HSD3BP2, E2F4P1, AC069513.1, RP1-72E17.2, RP11-746P2.5, OR8G3, AP001342.1, CYP4A44P, AC073464.11, BX072566.1, RP11-529O20.2, RP11-959F10.5, NECAP1P1, FOXA1, AC079753.5, CKS1BP6
